Organism: Homo sapiens
Source: Human Phenotype Ontology gene annotations

Genes with this phenotype in their diseases (54):
- TMEM106B (transmembrane protein 106B): Semantic dementia (ORPHA:100069, frequent); Behavioral variant of frontotemporal dementia (ORPHA:275864, very frequent); Progressive non-fluent aphasia (ORPHA:100070, occasional)
- GTF2I (general transcription factor IIi): Williams syndrome (ORPHA:904, very frequent)
- BAZ1B (bromodomain adjacent to zinc finger domain 1B): Williams syndrome (ORPHA:904, very frequent)
- TGFBR2 (transforming growth factor beta receptor 2): Lynch syndrome (ORPHA:144, occasional)
- FKBP6 (FKBP prolyl isomerase family member 6 (inactive)): Williams syndrome (ORPHA:904, very frequent)
- APP (amyloid beta precursor protein): Early-onset autosomal dominant Alzheimer disease (ORPHA:1020, occasional)
- SORL1 (sortilin related receptor 1): Early-onset autosomal dominant Alzheimer disease (ORPHA:1020, occasional)
- RPS20 (ribosomal protein S20): Familial colorectal cancer Type X (ORPHA:440437, occasional)
- SEMA4A (semaphorin 4A): Familial colorectal cancer Type X (ORPHA:440437, occasional)
- SPG21 (SPG21 abhydrolase domain containing, maspardin): Autosomal recessive spastic paraplegia type 21 (ORPHA:101001, frequent)
- TREM2 (triggering receptor expressed on myeloid cells 2): Semantic dementia (ORPHA:100069, frequent); Behavioral variant of frontotemporal dementia (ORPHA:275864, very frequent); Early-onset autosomal dominant Alzheimer disease (ORPHA:1020, occasional); 1 more
- STX1A (syntaxin 1A): Williams syndrome (ORPHA:904, very frequent)
- DNAJC30 (DnaJ heat shock protein family (Hsp40) member C30): Williams syndrome (ORPHA:904, very frequent)
- VCP (valosin containing protein): Behavioral variant of frontotemporal dementia (ORPHA:275864, very frequent); Progressive non-fluent aphasia (ORPHA:100070, occasional)
- MAPT (microtubule associated protein tau): Semantic dementia (ORPHA:100069, frequent); Behavioral variant of frontotemporal dementia (ORPHA:275864, very frequent); Progressive non-fluent aphasia (ORPHA:100070, occasional)
- MSH6 (mutS homolog 6): Lynch syndrome (ORPHA:144, occasional)
- MUTYH (mutY DNA glycosylase): Familial colorectal cancer Type X (ORPHA:440437, occasional)
- VPS37D (VPS37D subunit of ESCRT-I): Williams syndrome (ORPHA:904, very frequent)
- EIF4H (eukaryotic translation initiation factor 4H): Williams syndrome (ORPHA:904, very frequent)
- ELN (elastin): Williams syndrome (ORPHA:904, very frequent)
- CLIP2 (CAP-Gly domain containing linker protein 2): Williams syndrome (ORPHA:904, very frequent)
- GRN (granulin precursor): Semantic dementia (ORPHA:100069, frequent); Behavioral variant of frontotemporal dementia (ORPHA:275864, very frequent); Progressive non-fluent aphasia (ORPHA:100070, occasional)
- TMEM270 (transmembrane protein 270): Williams syndrome (ORPHA:904, very frequent)
- RFC2 (replication factor C subunit 2): Williams syndrome (ORPHA:904, very frequent)
- BUD23 (BUD23 rRNA methyltransferase and ribosome maturation factor): Williams syndrome (ORPHA:904, very frequent)
- PSEN1 (presenilin 1): Semantic dementia (ORPHA:100069, frequent); Behavioral variant of frontotemporal dementia (ORPHA:275864, very frequent); Early-onset autosomal dominant Alzheimer disease (ORPHA:1020, occasional); 1 more
- PMS2 (PMS1 homolog 2, mismatch repair system component): Lynch syndrome (ORPHA:144, occasional)
- EPCAM (epithelial cell adhesion molecule): Lynch syndrome (ORPHA:144, occasional)
- POLE (DNA polymerase epsilon, catalytic subunit): Familial colorectal cancer Type X (ORPHA:440437, occasional)
- BRCA2 (BRCA2 DNA repair associated): Familial colorectal cancer Type X (ORPHA:440437, occasional)
- POLD1 (DNA polymerase delta 1, catalytic subunit): Familial colorectal cancer Type X (ORPHA:440437, occasional)
- TMEM240 (transmembrane protein 240): Spinocerebellar ataxia type 21 (ORPHA:98773, frequent); spinocerebellar ataxia type 21 (OMIM:607454)
- PIK3CA (phosphatidylinositol-4,5-bisphosphate 3-kinase catalytic subunit alpha): Lynch syndrome (ORPHA:144, occasional)
- NPAT (nuclear protein, coactivator of histone transcription): Familial colorectal cancer Type X (ORPHA:440437, occasional)
- NCF1 (neutrophil cytosolic factor 1): Williams syndrome (ORPHA:904, very frequent)
- TBL2 (transducin beta like 2): Williams syndrome (ORPHA:904, very frequent)
- TOMM40 (translocase of outer mitochondrial membrane 40): Early-onset autosomal dominant Alzheimer disease (ORPHA:1020, occasional)
- LRRC7 (leucine rich repeat containing 7): autosomal dominant intellectual developmental disorder 77 (OMIM:621415, 1/1)
- SQSTM1 (sequestosome 1): Behavioral variant of frontotemporal dementia (ORPHA:275864, very frequent)
- FGF14 (fibroblast growth factor 14): Spinocerebellar ataxia type 27A (ORPHA:98764, very rare)
- GTF2IRD2 (GTF2I repeat domain containing 2): Williams syndrome (ORPHA:904, very frequent)
- KRAS (KRas proto-oncogene, GTPase): Lynch syndrome (ORPHA:144, occasional)
- MSH2 (mutS homolog 2): Lynch syndrome (ORPHA:144, occasional)
- LIMK1 (LIM domain kinase 1): Williams syndrome (ORPHA:904, very frequent)
- SOX6 (SRY-box transcription factor 6): Tolchin-Le Caignec syndrome (OMIM:618971, 1/19)
- BMPR1A (bone morphogenetic protein receptor type 1A): Familial colorectal cancer Type X (ORPHA:440437, occasional)
- GTF2IRD1 (GTF2I repeat domain containing 1): Williams syndrome (ORPHA:904, very frequent)
- MLH1 (mutL homolog 1): Lynch syndrome (ORPHA:144, occasional)
- PMS1 (PMS1 homolog 1, mismatch repair system component): Lynch syndrome (ORPHA:144, occasional)
- PSEN2 (presenilin 2): Early-onset autosomal dominant Alzheimer disease (ORPHA:1020, occasional)
- METTL27 (methyltransferase like 27): Williams syndrome (ORPHA:904, very frequent)
- CHEK2 (checkpoint kinase 2): Familial colorectal cancer Type X (ORPHA:440437, occasional)
- CHMP2B (charged multivesicular body protein 2B): Semantic dementia (ORPHA:100069, frequent); Behavioral variant of frontotemporal dementia (ORPHA:275864, very frequent); Progressive non-fluent aphasia (ORPHA:100070, occasional)
- ATM (ATM serine/threonine kinase): Familial colorectal cancer Type X (ORPHA:440437, occasional)

Phenotype: Dysgraphia
A writing disability in the absence of motor or sensory deficits of the upper extremities, resulting in an impairment in the ability to write regardless of the ability to read and not due to intellectual impairment.
Identifier: HP:0010526
Parent terms: is a Abnormal speech pattern
